Relations of Homo sapiens ANGEL1 in MSigDB transcription factor motif sets, through Pathway Commons

ANGEL1 has its expression controlled by FOXJ2; REPIN1; TCF12; TFAP4.